# establishment or maintenance of transmembrane electrochemical gradient

Organism: Arabidopsis thaliana
Source: Gene Ontology annotations
Aspect: biological process
Evidence codes: TAS traceable author statement

The directed movement of ions to establish or maintain an electrochemical gradient across a membrane by means of some agent such as a transporter or pore.

Genes annotated directly (1):
- AVP1 (Inorganic H pyrophosphatase family protein): acts upstream of or within, TAS PMID:1311852

Identifier: GO:0010248
Parent terms: is a monoatomic ion transmembrane transport
